Kinase: CLK3 (CDC like kinase 3)
Species: Homo sapiens
Database: KEA3, PhosD.All library
Content: substrates predicted by PhosD

Predicted substrates (121):
- ABL1 (ABL proto-oncogene 1, non-receptor tyrosine kinase)
- AFAP1 (actin filament associated protein 1)
- AKAP17A (A-kinase anchoring protein 17A)
- AKT3 (AKT serine/threonine kinase 3)
- ALYREF (Aly/REF export factor)
- ATM (ATM serine/threonine kinase)
- ATR (ATR checkpoint kinase)
- AURKB (aurora kinase B)
- BARD1 (BRCA1 associated RING domain 1)
- CAND1 (cullin associated and neddylation dissociated 1)
- CDK12 (cyclin dependent kinase 12)
- CDK2 (cyclin dependent kinase 2)
- CDK6 (cyclin dependent kinase 6)
- CHEK1 (checkpoint kinase 1)
- CHEK2 (checkpoint kinase 2)
- CHUK (component of inhibitor of nuclear factor kappa B kinase complex)
- CLK1 (CDC like kinase 1)
- CLK2 (CDC like kinase 2)
- CLK3 (CDC like kinase 3)
- CSNK2A1 (casein kinase 2 alpha 1)
- CYTH1 (cytohesin 1)
- DAB2 (DAB adaptor protein 2)
- DYRK1A (dual specificity tyrosine phosphorylation regulated kinase 1A)
- ECT2 (epithelial cell transforming 2)
- EGFR (epidermal growth factor receptor)
- EHF (ETS homologous factor)
- ELAVL1 (ELAV like RNA binding protein 1)
- EPHA8 (EPH receptor A8)
- ERBB2 (erb-b2 receptor tyrosine kinase 2)
- ERBB4 (erb-b2 receptor tyrosine kinase 4)
- ERG (ETS transcription factor ERG)
- FMNL1 (formin like 1)
- FYN (FYN proto-oncogene, Src family tyrosine kinase)
- GRK2 (G protein-coupled receptor kinase 2)
- GRK5 (G protein-coupled receptor kinase 5)
- GSK3A (glycogen synthase kinase 3 alpha)
- GSK3B (glycogen synthase kinase 3 beta)
- HLCS (holocarboxylase synthetase)
- HNRNPA0 (heterogeneous nuclear ribonucleoprotein A0)
- HNRNPA1 (heterogeneous nuclear ribonucleoprotein A1)
- HNRNPC (heterogeneous nuclear ribonucleoprotein C)
- IBTK (inhibitor of Bruton tyrosine kinase)
- IGF1R (insulin like growth factor 1 receptor)
- IKBKB (inhibitor of nuclear factor kappa B kinase subunit beta)
- INSR (insulin receptor)
- IRAK1 (interleukin 1 receptor associated kinase 1)
- IRS1 (insulin receptor substrate 1)
- ITGB2 (integrin subunit beta 2)
- ITGB4 (integrin subunit beta 4)
- ITGB7 (integrin subunit beta 7)
- KPNA1 (karyopherin subunit alpha 1)
- KPNA2 (karyopherin subunit alpha 2)
- KPNB1 (karyopherin subunit beta 1)
- LCK (LCK proto-oncogene, Src family tyrosine kinase)
- LYN (LYN proto-oncogene, Src family tyrosine kinase)
- MAP3K3 (mitogen-activated protein kinase kinase kinase 3)
- MAPK1 (mitogen-activated protein kinase 1)
- MAPK3 (mitogen-activated protein kinase 3)
- MTOR (mechanistic target of rapamycin kinase)
- NCF4 (neutrophil cytosolic factor 4)
- NEK1 (NIMA related kinase 1)
- NFKB2 (nuclear factor kappa B subunit 2)
- NUMB (NUMB endocytic adaptor protein)
- NXF1 (nuclear RNA export factor 1)
- PABPC1 (poly(A) binding protein cytoplasmic 1)
- PABPC4 (poly(A) binding protein cytoplasmic 4)
- PDPK1 (3-phosphoinositide dependent protein kinase 1)
- PIK3CA (phosphatidylinositol-4,5-bisphosphate 3-kinase catalytic subunit alpha)
- PIK3CB (phosphatidylinositol-4,5-bisphosphate 3-kinase catalytic subunit beta)
- PLCB1 (phospholipase C beta 1)
- PLD2 (phospholipase D2)
- PPFIA1 (PPFI scaffold protein A1)
- PPP1R13L (protein phosphatase 1 regulatory subunit 13 like)
- PPP2R1A (protein phosphatase 2 scaffold subunit Aalpha)
- PPP2R1B (protein phosphatase 2 scaffold subunit Abeta)
- PPP2R5A (protein phosphatase 2 regulatory subunit B'alpha)
- PPP2R5C (protein phosphatase 2 regulatory subunit B'gamma)
- PRKCB (protein kinase C beta)
- PRKCD (protein kinase C delta)
- PRKCQ (protein kinase C theta)
- PRKCZ (protein kinase C zeta)
- PRKDC (protein kinase, DNA-activated, catalytic subunit)
- PRP4K (pre-mRNA processing factor kinase PRP4K)
- PTK2B (protein tyrosine kinase 2 beta)
- RAF1 (Raf-1 proto-oncogene, serine/threonine kinase)
- RASGRP3 (RAS guanyl releasing protein 3)
- RBM14 (RNA binding motif protein 14)
- RBM39 (RNA binding motif protein 39)
- RNPS1 (RNA binding protein with serine rich domain 1)
- SHC1 (SHC adaptor protein 1)
- SMURF1 (SMAD specific E3 ubiquitin protein ligase 1)
- SNRNP70 (small nuclear ribonucleoprotein U1 subunit 70)
- SRC (SRC proto-oncogene, non-receptor tyrosine kinase)
- SREK1 (splicing regulatory glutamic acid and lysine rich protein 1)
- SRPK1 (SRSF protein kinase 1)
- SRPK2 (SRSF protein kinase 2)
- SRPK3 (SRSF protein kinase 3)
- SRSF1 (serine and arginine rich splicing factor 1)
- SRSF10 (serine and arginine rich splicing factor 10)
- SRSF11 (serine and arginine rich splicing factor 11)
- SRSF2 (serine and arginine rich splicing factor 2)
- SRSF4 (serine and arginine rich splicing factor 4)
- SRSF5 (serine and arginine rich splicing factor 5)
- SRSF7 (serine and arginine rich splicing factor 7)
- SRSF9 (serine and arginine rich splicing factor 9)
- TARDBP (TAR DNA binding protein)
- TFCP2 (transcription factor CP2)
- TIAM1 (TIAM Rac1 associated GEF 1)
- TNPO3 (transportin 3)
- TONSL (tonsoku like, DNA repair protein)
- TP63 (tumor protein p63)
- TP73 (tumor protein p73)
- TRA2A (transformer 2 alpha homolog)
- TRA2B (transformer 2 beta homolog)
- TYK2 (tyrosine kinase 2)
- U2AF1 (U2 small nuclear RNA auxiliary factor 1)
- U2AF2 (U2 small nuclear RNA auxiliary factor 2)
- VAV1 (vav guanine nucleotide exchange factor 1)
- XRCC5 (X-ray repair cross complementing 5)
- XRCC6 (X-ray repair cross complementing 6)
- ZRSR2 (zinc finger CCCH-type, RNA binding motif and serine/arginine rich 2)
